# cell division site

Organism: Caenorhabditis elegans
Source: Gene Ontology annotations
Aspect: cellular component
Evidence codes: IBA biological aspect of ancestor

The eventual plane of cell division (also known as cell cleavage or cytokinesis) in a dividing cell. In Eukaryotes, the cleavage apparatus, composed of septin structures and the actomyosin contractile ring, forms along this plane, and the mitotic, or meiotic, spindle is aligned perpendicular to the division plane. In bacteria, the cell division site is generally located at mid-cell and is the site at which the cytoskeletal structure, the Z-ring, assembles.

Genes annotated directly: is active in, IBA (4):
- unc-61 (Septin;Septin-type G domain-containing protein)
- unc-59 (Septin)
- C18B2.5 (G domain-containing protein)
- sax-2 (MOR2-PAG1_N domain-containing protein;Protein furry C-terminal domain-containing protein)

Further genes annotated to more specific terms (20):
- ani-1 (Anillin-like protein 1)
- ani-2 (Anillin-like protein 2)
- ani-3 (Anillin-like protein 3)
- cyk-1 (WAPL domain-containing protein)
- cyk-4 (Rac GTPase-activating protein 1)
- dyn-1 (Dynamin)
- let-502 (Rho-associated protein kinase let-502)
- mel-26 (Protein maternal effect lethal 26;Protein roadkill)
- nmy-2 (Myosin-11)
- nop-1 (Pseudocleavage protein nop-1)
- pod-1 (Coronin-7)
- rfip-1 (FIP-RBD domain-containing protein)
- rho-1 (Ras-like GTP-binding protein rhoA)
- rtkn-1 (PH domain-containing protein)
- sao-1 (GYF domain-containing protein;Suppressor of aph-1)
- sep-1 (Separin homolog sep-1)
- syx-4 (Putative syntaxin-4)
- unc-45 (UNC-45/Cro1/She4 central domain-containing protein)
- zen-4 (Kinesin-like protein)
- zfyv-19 (FYVE-type domain-containing protein)

Identifier: GO:0032153
Synonyms: cell division plane
Parent terms: is a cellular anatomical structure
Child terms with annotated genes: actomyosin contractile ring (5); cleavage furrow (19)
